Biliary Tract Diseases
Homo sapiens, Enrichr library DisGeNET

Set type: genes associated with a disease
Resource: https://www.disgenet.org

Genes (21):
ABCC2, AKR1D1, AMACR, B3GLCT, BBS1, BBS4, CIITA, CYP7B1, DZIP1L, ESCO2, HNF1B, HSD3B7, KRT19, MKKS, PKHD1, RFX5, RFXANK, RFXAP, SDCCAG8, STK11, UGT1A1
